# negative regulation of intracellular signal transduction

Organism: Danio rerio
Source: Gene Ontology annotations
Aspect: biological process
Evidence codes: IEA electronic annotation

Any process that stops, prevents or reduces the frequency, rate or extent of intracellular signal transduction.

Genes annotated directly: involved in, IEA (4):
spred2a, spred2b, spred3, rnf167

Further genes annotated to more specific terms (149):
- radil2b (Ras association and DIL domains 2b)
- gsk3bb (glycogen synthase kinase 3 beta, genome duplicate b)
- si:ch211-195b15.8 (si:ch211-195b15.8)
- styxl2 (serine/threonine/tyrosine interacting like 2)
- sesn3 (sestrin 3)
- si:ch211-247j9.1 (si:ch211-247j9.1)
- nkiras1 (NFKB inhibitor interacting Ras-like 1)
- smad6a (SMAD family member 6a)
- vax2 (ventral anterior homeobox 2)
- kctd13 (potassium channel tetramerization domain containing 13)
- kcnh2a (potassium voltage-gated channel subfamily H member 2a)
- strip1 (striatin interacting protein 1)
- klhl43 (kelch-like family member 43)
- kics2 (KICSTOR subunit 2)
- kank2 (KN motif and ankyrin repeat domains 2)
- cnot9 (CCR4-NOT transcription complex subunit 9)
- tmem127 (transmembrane protein 127)
- nlrx1 (NLR family member X1)
- rnf152 (ring finger protein 152)
- ripor2 (RHO family interacting cell polarization regulator 2)
- nfkbiaa (nuclear factor of kappa light polypeptide gene enhancer in B-cells inhibitor, alpha a)
- bcl6aa (BCL6 transcription repressor aa)
- inpp5kb (inositol polyphosphate-5-phosphatase Kb)
- phlda3 (pleckstrin homology-like domain, family A, member 3)
- minar1 (membrane integral NOTCH2 associated receptor 1)
- deptor (DEP domain containing MTOR interacting protein)
- atm (ATM serine/threonine kinase)
- gpatch3 (G-patch domain containing 3)
- ufl1 (UFM1-specific ligase 1)
- si:dkeyp-97e7.9 (si:dkeyp-97e7.9)
- gramd4a (GRAM domain containing 4a)
- dact1 (dishevelled binding antagonist of beta catenin 1)
- ddit4 (DNA damage inducible transcript 4)
- nfkbil1 (nuclear factor of kappa light polypeptide gene enhancer in B-cells inhibitor-like 1)
- dusp8b (dual specificity phosphatase 8b)
- mdm2 (MDM2 proto-oncogene)
- si:dkey-175m17.7 (si:dkey-175m17.7)
- grk5l (G protein-coupled receptor kinase 5 like)
- insig1 (insulin induced gene 1)
- wtip (WT1 interacting protein)
- ppef2a (protein phosphatase with EF-hand domain 2a)
- tnfaip3 (tumor necrosis factor, alpha-induced protein 3)
- prkaa1 (protein kinase, AMP-activated, alpha 1 catalytic subunit)
- herpud1 (homocysteine inducible ER protein with ubiquitin like domain 1)
- dusp10 (dual specificity phosphatase 10)
- gmip (GEM interacting protein)
- stambpa (STAM binding protein a)
- si:ch211-250g4.3 (si:ch211-250g4.3)
- syvn1 (synovial apoptosis inhibitor 1, synoviolin)
- dusp29 (dual specificity phosphatase 29)
- prkaa2 (protein kinase, AMP-activated, alpha 2 catalytic subunit)
- hapstr1b (HUWE1 associated protein modifying stress responses b)
- ptpn2a (protein tyrosine phosphatase non-receptor type 2a)
- nkiras2 (NFKB inhibitor interacting Ras-like 2)
- hyou1 (hypoxia up-regulated 1)
- arhgap45a (Rho GTPase activating protein 45a)
- castor1 (cytosolic arginine sensor for mTORC1 subunit 1)
- scai (suppressor of cancer cell invasion)
- sesn1 (sestrin 1)
- adgrl2a (adhesion G protein-coupled receptor L2a)
- arhgap25 (Rho GTPase activating protein 25)
- pde8b (phosphodiesterase 8B)
- rasal1a (RAS protein activator like 1a (GAP1 like))
- tbc1d7 (TBC1 domain family, member 7)
- strn3 (striatin, calmodulin binding protein 3)
- tnfaip8l1 (tumor necrosis factor, alpha-induced protein 8-like 1)
- pde6a (phosphodiesterase 6A, cGMP-specific, rod, alpha)
- tsc2 (TSC complex subunit 2)
- pde4bb (phosphodiesterase 4B, cAMP-specific b)
- spry4 (sprouty homolog 4 (Drosophila))
- pde9ac (phosphodiesterase 9ac)
- bcor (BCL6 corepressor)
- rasa3 (RAS p21 protein activator 3)
- ptpn1 (protein tyrosine phosphatase non-receptor type 1)
- dusp5 (dual specificity phosphatase 5)
- rab13 (RAB13, member RAS oncogene family)
- pde4a (phosphodiesterase 4A, cAMP-specific)
- rnf2 (ring finger protein 2)
- piwil2 (piwi-like RNA-mediated gene silencing 2)
- akap12b (A-kinase anchoring protein 12b)
- ddias (DNA damage induced apoptosis suppressor)
- pde11a (phosphodiesterase 11a)
- rasa2 (RAS p21 protein activator 2)
- strip2 (striatin interacting protein 2)
- dusp1 (dual specificity phosphatase 1)
- arhgap29b (Rho GTPase activating protein 29b)
- dusp3a (dual specificity phosphatase 3a)
- inpp5ka (inositol polyphosphate-5-phosphatase Ka)
- dusp26 (dual specificity phosphatase 26)
- si:dkey-219c10.4 (si:dkey-219c10.4)
- klhl31 (kelch like family member 31)
- uacaa (uveal autoantigen with coiled-coil domains and ankyrin repeats a)
- siva1 (SIVA1, apoptosis-inducing factor)
- ddrgk1 (DDRGK domain containing 1)
- zdhhc12b (zDHHC palmitoyltransferase 12b)
- nf1b (neurofibromin 1b)
- il17rd (interleukin 17 receptor D)
- otud7b (OTU deubiquitinase 7B)
- fhl2b (four and a half LIM domains 2b)
- zgc:113184 (zgc:113184)
- si:ch211-223p8.8 (si:ch211-223p8.8)
- wdr91 (WD repeat domain 91)
- gsk3ba (glycogen synthase kinase 3 beta, genome duplicate a)
- foxc1a (forkhead box C1a)
- zdhhc12a (zDHHC palmitoyltransferase 12a)
- aida (axin interactor, dorsalization associated)
- dlg5b.1 (discs large MAGUK scaffold protein 5b, tandem duplicate 1)
- arhgap17a (Rho GTPase activating protein 17a)
- tsc1b (TSC complex subunit 1b)
- itfg2 (integrin alpha FG-GAP repeat containing 2)
- rasa4 (RAS p21 protein activator 4)
- ajuba (ajuba LIM protein)
- radil2a (Ras association and DIL domains 2a)
- dusp7 (dual specificity phosphatase 7)
- ccdc125 (coiled-coil domain containing 125)
- arnt (aryl hydrocarbon receptor nuclear translocator)
- arhgap17b (Rho GTPase activating protein 17b)
- arhgap29a (Rho GTPase activating protein 29a)
- cptp (ceramide-1-phosphate transfer protein)
- cyp26b1 (cytochrome P450 family 26 subfamily B member 1)
- abhd8a (abhydrolase domain containing 8a)
- chuk (component of inhibitor of nuclear factor kappa B kinase complex)
- tp53bp2b (tumor protein p53 binding protein, 2b)
- depdc5 (DEP domain containing 5, GATOR1 subcomplex subunit)
- tsc1a (TSC complex subunit 1a)
- nck1a (NCK adaptor protein 1a)
- akt1s1 (AKT1 substrate 1 (proline-rich))
- strn4 (striatin, calmodulin binding protein 4)
- pde3a (phosphodiesterase 3A, cGMP-inhibited)
- sesn4 (sestrin 4)
- tcf21 (transcription factor 21)
- vax1 (ventral anterior homeobox 1)
- src (SRC proto-oncogene, non-receptor tyrosine kinase)
- abhd8b (abhydrolase domain containing 8b)
- pde11al (phosphodiesterase 11a, like)
- arhgap24 (Rho GTPase activating protein 24)
- arhgap44a (Rho GTPase activating protein 44a)
- prex2 (phosphatidylinositol-3,4,5-trisphosphate-dependent Rac exchange factor 2)
- dusp16 (dual specificity phosphatase 16)
- nck1b (NCK adaptor protein 1b)
- arhgap45b (Rho GTPase activating protein 45b)
- nme5 (NME/NM23 family member 5)
- nprl3 (NPR3-like, GATOR1 complex subunit)
- sh3bp4a (SH3-domain binding protein 4a)
- yju2 (YJU2 splicing factor homolog)
- cnot1 (CCR4-NOT transcription complex, subunit 1)
- minar1l (membrane integral NOTCH2 associated receptor 1-like)
- gramd4b (GRAM domain containing 4b)
- pde5ab (phosphodiesterase 5A, cGMP-specific, b)

Identifier: GO:1902532
Synonyms: down regulation of intracellular signal transduction; down regulation of intracellular signaling chain; down-regulation of intracellular signal transduction; down-regulation of intracellular signaling chain; downregulation of intracellular signal transduction; downregulation of intracellular signaling chain
Parent terms: is a negative regulation of signal transduction; is a regulation of intracellular signal transduction
Regulates: negatively regulates intracellular signal transduction
Child terms with annotated genes: negative regulation of TOR signaling (30); negative regulation of intracellular steroid hormone receptor signaling pathway (6); negative regulation of hippo signaling (7); negative regulation of cytoplasmic pattern recognition receptor signaling pathway (9); negative regulation of canonical NF-kappaB signal transduction (10); negative regulation of MAPK cascade (26); negative regulation of retinoic acid receptor signaling pathway (3); negative regulation of calcium-mediated signaling (2); negative regulation of small GTPase mediated signal transduction (24); negative regulation of phosphatidylinositol 3-kinase/protein kinase B signal transduction (5); negative regulation of SMAD protein signal transduction (2); negative regulation of vitamin D receptor signaling pathway (1); negative regulation of cAMP/PKA signal transduction (11); negative regulation of endoplasmic reticulum unfolded protein response (5); negative regulation of non-canonical NF-kappaB signal transduction (2); negative regulation of signal transduction by p53 class mediator (8); negative regulation of SREBP signaling pathway (1); negative regulation of intrinsic apoptotic signaling pathway (12)
